Oryctolagus cuniculus: curated Gene Ontology annotations (part 14 of 15)
Source: UniProt-GOA
Evidence codes: EXP inferred from experiment; IC inferred by curator; IDA direct assay; IMP mutant phenotype; IPI physical interaction; ISS sequence or structural similarity; NAS non-traceable author statement; ND no data; TAS traceable author statement

regulation of defecation (biological process, GO:2000292)
- GHSR: involved in, ISS

regulation of dopamine secretion (biological process, GO:0014059)
- KCNA2: involved in, ISS

regulation of double-strand break repair via homologous recombination (biological process, GO:0010569)
- PPP4C: involved in, ISS
- PPP4R2: involved in, ISS
- RAD51: involved in, ISS

regulation of endocytic recycling (biological process, GO:2001135)
- RAB11A: involved in, ISS

regulation of engulfment of apoptotic cell (biological process, GO:1901074)
- ALOX15: involved in, ISS

regulation of epithelial to mesenchymal transition (biological process, GO:0010717)
- TGFBR1: involved in, ISS

regulation of fatty acid beta-oxidation (biological process, GO:0031998)
- ABCB11: involved in, ISS

regulation of gastric acid secretion (biological process, GO:0060453)
- KCNQ1: involved in, ISS

regulation of gene expression (biological process, GO:0010468)
- HRG: involved in, ISS
- G1TF43: involved in, ISS (results in morphogenesis of ophthalmic nerve)
- TGFBR1: involved in, ISS
- Q6PVU4: involved in, ISS

regulation of glomerular filtration (biological process, GO:0003093)
- PTPRO: involved in, ISS
- Q28613: involved in, ISS

regulation of glomerular mesangial cell proliferation (biological process, GO:0072124)
- PDGFA: NOT involved in, ISS

regulation of glucagon secretion (biological process, GO:0070092)
- IL6: involved in, ISS

regulation of gluconeogenesis (biological process, GO:0006111)
- OGT: involved in, ISS
- FBP1: involved in, ISS

regulation of glucose metabolic process (biological process, GO:0010906)
- Q2TIL1: involved in, ISS
- Q2LDA4: involved in, ISS

regulation of glycolytic process (biological process, GO:0006110)
- OGT: involved in, ISS

regulation of heart contraction (biological process, GO:0008016)
- TNNT2: involved in, ISS

regulation of heart rate (biological process, GO:0002027)
- HCN4: involved in, ISS

regulation of hemostasis (biological process, GO:1900046)
- TPH1: involved in, ISS

regulation of hormone secretion (biological process, GO:0046883)
- ANXA1: involved in, ISS

regulation of inflammatory response (biological process, GO:0050727)
- AHSG: involved in, ISS
- ANXA1: involved in, ISS
- ALOX15: involved in, ISS

regulation of insulin secretion (biological process, GO:0050796)
- IL6: involved in, ISS

regulation of insulin secretion involved in cellular response to glucose stimulus (biological process, GO:0061178)
- ADCY5: involved in, ISS

regulation of integrin-mediated signaling pathway (biological process, GO:2001044)
- TIMP1: involved in, ISS

regulation of interleukin-1 production (biological process, GO:0032652)
- ANXA1: involved in, ISS

regulation of interleukin-6 production (biological process, GO:0032675)
- MAPKAPK2: involved in, ISS

regulation of interleukin-8 production (biological process, GO:0032677)
- CRP (C-reactive protein): involved in, ISS

regulation of intracellular pH (biological process, GO:0051453)
- SLC9A1: involved in, ISS
- CA2: involved in, ISS

regulation of keratinocyte proliferation (biological process, GO:0010837)
- SRSF6: involved in, ISS

regulation of leukocyte migration (biological process, GO:0002685)
- ANXA1: involved in, ISS

regulation of mRNA splicing, via spliceosome (biological process, GO:0048024)
- P02251: involved in, ISS

regulation of membrane repolarization during action potential (biological process, GO:0098903)
- CACNA1C: involved in, IDA PMID:25527503

regulation of microtubule cytoskeleton organization (biological process, GO:0070507)
- ROCK1: involved in, ISS

regulation of microvillus assembly (biological process, GO:0032534)
- PODXL: involved in, ISS

regulation of mitochondrial membrane permeability (biological process, GO:0046902)
- SLC25A4: involved in, ISS

regulation of mitochondrial membrane potential (biological process, GO:0051881)
- SOD1: involved in, ISS
- BAX: involved in, ISS

regulation of mitochondrial translation (biological process, GO:0070129)
- SHMT2: involved in, ISS

regulation of monoatomic anion transport (biological process, GO:0044070)
- CA2: involved in, ISS
- PDZK1: involved in, ISS

regulation of motor neuron apoptotic process (biological process, GO:2000671)
- KCNB1: involved in, ISS

regulation of multicellular organism growth (biological process, GO:0040014)
- SOD1: involved in, ISS
- MBD5: involved in, ISS

regulation of muscle filament sliding (biological process, GO:0032971)
- MYLK2: involved in, IC PMID:9535879

regulation of neurogenesis (biological process, GO:0050767)
- LOC100358571: involved in, ISS

regulation of neuroinflammatory response (biological process, GO:0150077)
- PTGS2: involved in, ISS

regulation of neuron migration (biological process, GO:2001222)
- CUL5: involved in, ISS

regulation of neutrophil activation (biological process, GO:1902563)
- PLA2G2A: involved in, ISS

regulation of neutrophil mediated cytotoxicity (biological process, GO:0070948)
- DNASE1: involved in, ISS PMID:29191910

regulation of nucleocytoplasmic transport (biological process, GO:0046822)
- RBM4: involved in, ISS

regulation of nucleotide-binding domain, leucine rich repeat containing receptor signaling pathway (biological process, GO:0070424)
- SLC15A2: involved in, ISS

regulation of oxidative phosphorylation (biological process, GO:0002082)
- SHMT2: involved in, ISS

regulation of pH (biological process, GO:0006885)
- SLC9A1: involved in, ISS

regulation of peroxisome proliferator activated receptor signaling pathway (biological process, GO:0035358)
- ALOX15: involved in, ISS

regulation of phospholipid biosynthetic process (biological process, GO:0071071)
- SCP2: involved in, ISS

regulation of plasminogen activation (biological process, GO:0010755)
- HRG: involved in, IDA PMID:9102401

regulation of platelet activation (biological process, GO:0010543)
- HRG: involved in, ISS

regulation of platelet aggregation (biological process, GO:0090330)
- PRKCA: involved in, ISS

regulation of postsynaptic density protein 95 clustering (biological process, GO:1902897)
- CRIPT: involved in, ISS

regulation of pro-B cell differentiation (biological process, GO:2000973)
- FLCN: involved in, ISS
- FNIP1: involved in, ISS

regulation of protein kinase activity (biological process, GO:0045859)
- NHERF1: involved in, ISS

regulation of protein localization to centrosome (biological process, GO:1904779)
- RAB11A: involved in, ISS

regulation of protein localization to plasma membrane (biological process, GO:1903076)
- AR: acts upstream of, ISS

regulation of protein stability (biological process, GO:0031647)
- CASP3: involved in, ISS

regulation of proton transport (biological process, GO:0010155)
- ATP4B: acts upstream of or within, IDA PMID:7762614

regulation of reactive oxygen species biosynthetic process (biological process, GO:1903426)
- UCP1: involved in, ISS

regulation of reactive oxygen species metabolic process (biological process, GO:2000377)
- STK17A: involved in, ISS

regulation of relaxation of muscle (biological process, GO:1901077)
- SLN: involved in, ISS

regulation of release of sequestered calcium ion into cytosol (biological process, GO:0051279)
- TMEM38A: involved in, IDA PMID:17611541

regulation of release of sequestered calcium ion into cytosol by sarcoplasmic reticulum (biological process, GO:0010880)
- FKBP1A: involved in, IMP (occurs in skeletal muscle tissue) PMID:9857007
- FKBP1B: involved in, IMP (occurs in skeletal muscle tissue) PMID:9857007
- TRDN: involved in, TAS PMID:24125847

regulation of response to food (biological process, GO:0032095)
- PRKCG: involved in, ISS

regulation of resting membrane potential (biological process, GO:0060075)
- KCNK1: involved in, ISS

regulation of ryanodine-sensitive calcium-release channel activity (biological process, GO:0060314)
- FKBP1A: involved in, IMP PMID:9857007
- FKBP1B: involved in, IMP PMID:9857007

regulation of sensory perception of pain (biological process, GO:0051930)
- LOC100348776: involved in, ISS
- ACP3: involved in, ISS (part of detection of temperature stimulus involved in sensory perception of pain)

regulation of signaling receptor activity (biological process, GO:0010469)
- CGA: involved in, ISS

regulation of single stranded viral RNA replication via double stranded DNA intermediate (biological process, GO:0045091)
- CXCL8: involved in, ISS

regulation of skeletal muscle contraction by regulation of release of sequestered calcium ion (biological process, GO:0014809)
- CASQ1: involved in, ISS

regulation of smooth muscle cell migration (biological process, GO:0014910)
- SORL1: involved in, IDA PMID:14764453
- PDGFA: involved in, ISS

regulation of sodium ion transport (biological process, GO:0002028)
- ATP1A1: involved in, ISS

regulation of stem cell proliferation (biological process, GO:0072091)
- LOC100358571: involved in, ISS

regulation of store-operated calcium entry (biological process, GO:2001256)
- CASQ1: involved in, ISS

regulation of striated muscle contraction (biological process, GO:0006942)
- ATP2A1: involved in, ISS

regulation of synaptic plasticity (biological process, GO:0048167)
- SCT: involved in, ISS
- ACE: involved in, ISS
- SCTR: involved in, ISS
- GHSR: involved in, ISS
- DRD1: involved in, ISS

regulation of systemic arterial blood pressure mediated by a chemical signal (biological process, GO:0003044)
- SLC2A5: involved in, ISS

regulation of telomere maintenance (biological process, GO:0032204)
- MYC: involved in, ISS

regulation of testosterone biosynthetic process (biological process, GO:2000224)
- BGLAP: involved in, ISS

regulation of thalamus size (biological process, GO:0090067)
- SLC6A4 (Transporter): involved in, ISS

regulation of the force of heart contraction (biological process, GO:0002026)
- MYL2: involved in, ISS

regulation of timing of catagen (biological process, GO:0051794)
- Q6T7C3: involved in, ISS

regulation of transcription by RNA polymerase II (biological process, GO:0006357)
- PRKCB: involved in, ISS
- PPARG: involved in, ISS

regulation of transforming growth factor beta2 production (biological process, GO:0032909)
- Q6T7C3: involved in, ISS
- TGFB2: involved in, ISS

regulation of translation (biological process, GO:0006417)
- EIF2AK1: involved in, NAS PMID:3745199
- EIF4E: involved in, ISS
- P01948: involved in, IDA PMID:12072504

regulation of translational initiation (biological process, GO:0006446)
- PPP1CA: involved in, IDA (has input UniProtKB:P00489) PMID:11564868
- EIF4G2: involved in, IDA PMID:9030685; involved in, ISS

regulation of translational initiation by eIF2 alpha phosphorylation (biological process, GO:0010998)
- EIF2AK1: involved in, IDA PMID:3745199

regulation of translational initiation in response to stress (biological process, GO:0043558)
- PPP1CA: involved in, IDA PMID:11564868

regulation of translational termination (biological process, GO:0006449)
- ETF1: involved in, ISS

regulation of tumor necrosis factor production (biological process, GO:0032680)
- MAPKAPK2: involved in, ISS

regulation of urine volume (biological process, GO:0035809)
- Trpv5: involved in, ISS

regulation of vascular associated smooth muscle contraction (biological process, GO:0003056)
- ATP2B1: involved in, ISS

regulation of vascular endothelial growth factor signaling pathway (biological process, GO:1900746)
- CD63: involved in, ISS

regulation of viral genome replication (biological process, GO:0045069)
- PPIA: involved in, ISS

regulation of wound healing (biological process, GO:0061041)
- SRSF6: involved in, ISS

regulatory ncRNA-mediated gene silencing (biological process, GO:0031047)
- AGO2: involved in, ISS

relaxation of muscle (biological process, GO:0090075)
- PVALB: involved in, IDA PMID:113029

relaxation of vascular associated smooth muscle (biological process, GO:0060087)
- SOD1: involved in, ISS

release of cytochrome c from mitochondria (biological process, GO:0001836)
- BAX: involved in, ISS

release of matrix enzymes from mitochondria (biological process, GO:0032976)
- BAX: involved in, ISS

release of sequestered calcium ion into cytosol (biological process, GO:0051209)
- RYR3: involved in, IDA PMID:9305876
- CACNA1S: involved in, ISS
- PLCG2: involved in, ISS
- RYR1: involved in, IDA PMID:12620094

release of sequestered calcium ion into cytosol by sarcoplasmic reticulum (biological process, GO:0014808)
- RYR1: involved in, IMP (occurs in skeletal muscle tissue; occurs in terminal cisterna) PMID:9857007; involved in, IMP PMID:26115329; involved in, ISS
- LOC100348776: involved in, ISS
- RYR2: involved in, ISS

removal of superoxide radicals (biological process, GO:0019430)
- MT3: involved in, ISS
- SOD1: involved in, ISS
- MB: involved in, ISS

renal D-glucose absorption (biological process, GO:0035623)
- SLC5A1: involved in, ISS
- SLC5A2: involved in, ISS

renal absorption (biological process, GO:0070293)
- KCNQ1: involved in, ISS
- NHERF1: involved in, ISS

renal phosphate ion absorption (biological process, GO:0097291)
- NHERF1: involved in, ISS

renal tubular secretion (biological process, GO:0097254)
- SLC22A6: involved in, ISS

renal vesicle morphogenesis (biological process, GO:0072077)
- Q6PVU4: involved in, ISS

renal water absorption (biological process, GO:0070295)
- HAS2: involved in, ISS
- HYAL2: involved in, ISS

replication fork reversal (biological process, GO:0071932)
- HLTF: involved in, ISS

replicative senescence (biological process, GO:0090399)
- MME: involved in, ISS
- PLA2R1: involved in, ISS

respiratory chain complex IV assembly (biological process, GO:0008535)
- MT-CO3: involved in, ISS

respiratory electron transport chain (biological process, GO:0022904)
- PPARGC1A: involved in, ISS

response to acidic pH (biological process, GO:0010447)
- SLC9A1: involved in, ISS

response to activity (biological process, GO:0014823)
- IL6: involved in, ISS

response to antibiotic (biological process, GO:0046677)
- HYAL1: involved in, ISS
- HSP90AA1: involved in, ISS

response to arsenic-containing substance (biological process, GO:0046685)
- RBM4: involved in, ISS

response to axon injury (biological process, GO:0048678)
- SOD1: involved in, ISS
- APOD: involved in, ISS
- DPYSL3: involved in, ISS

response to bacterium (biological process, GO:0009617)
- CD14: involved in, ISS

response to calcium ion (biological process, GO:0051592)
- TNNT2: involved in, ISS
- FGB: involved in, ISS

response to capsazepine (biological process, GO:1901594)
- Trpv1: involved in, ISS

response to cholesterol (biological process, GO:0070723)
- LOC100348776: involved in, ISS

response to cold (biological process, GO:0009409)
- HSPA2 (Heat shock-related 70 kDa protein 2): involved in, ISS
- HSP90AA1: involved in, ISS

response to copper ion (biological process, GO:0046688)
- IL1A: involved in, ISS

response to cytokine (biological process, GO:0034097)
- MAPKAPK2: involved in, ISS

response to endoplasmic reticulum stress (biological process, GO:0034976)
- EIF2B5: involved in, ISS
- EIF2S1: involved in, ISS
- CFTR: involved in, ISS
- ALOX15: involved in, ISS

response to ethanol (biological process, GO:0045471)
- SOD1: involved in, ISS

response to fructose (biological process, GO:0009750)
- SLC2A5: involved in, ISS

response to glucocorticoid (biological process, GO:0051384)
- IL10: involved in, ISS

response to glucose (biological process, GO:0009749)
- Q2TIL1: involved in, ISS
- Q2LDA4: involved in, ISS
- EIF2B5: involved in, ISS

response to growth hormone (biological process, GO:0060416)
- IGFBP5 (Insulin-like growth factor-binding protein 5): involved in, ISS

response to heat (biological process, GO:0009408)
- SOD1: involved in, ISS
- CKM: involved in, ISS
- HSPA2: involved in, ISS
- EIF2B5: involved in, ISS
- HSP90AA1: involved in, ISS

response to hydrogen peroxide (biological process, GO:0042542)
- SOD1: involved in, ISS

response to hydrogen sulfide (biological process, GO:1904880)
- CNGA2: involved in, ISS

response to hypoxia (biological process, GO:0001666)
- MT3: involved in, ISS
- Q6T7C3: involved in, ISS
- Q7YSE5: involved in, ISS
- ANG: involved in, ISS
- TGFB3: involved in, ISS
- VEGFA: involved in, ISS

response to interleukin-1 (biological process, GO:0070555)
- CHI3L1: involved in, ISS

response to interleukin-6 (biological process, GO:0070741)
- CHI3L1: involved in, ISS

response to iron ion starvation (biological process, GO:1990641)
- EIF2AK1: involved in, ISS

response to iron(II) ion (biological process, GO:0010040)
- ACO1: involved in, ISS

response to lipopolysaccharide (biological process, GO:0032496)
- LOC100358571: involved in, ISS
- MAPKAPK2: involved in, ISS

response to mechanical stimulus (biological process, GO:0009612)
- CHI3L1: involved in, ISS

response to misfolded protein (biological process, GO:0051788)
- CLU: involved in, ISS

response to molecule of bacterial origin (biological process, GO:0002237)
- IL10: involved in, ISS

response to morphine (biological process, GO:0043278)
- PRKCG: involved in, ISS

response to muramyl dipeptide (biological process, GO:0032495)
- NOD2: involved in, ISS

response to muscle activity (biological process, GO:0014850)
- PPARGC1A: involved in, ISS
- CAPN3: involved in, ISS

response to nutrient levels (biological process, GO:0031667)
- SCT: involved in, ISS
- SCTR: involved in, ISS
- UCP1: involved in, ISS

response to organophosphorus (biological process, GO:0046683)
- PON1: involved in, IDA PMID:11266077

response to pain (biological process, GO:0048265)
- PRKCG: involved in, ISS

response to peptide hormone (biological process, GO:0043434)
- EIF2B5: involved in, ISS
- GNAI1: involved in, IMP PMID:9843699
- GNAI2: involved in, IMP PMID:9843699

response to progesterone (biological process, GO:0032570)
- Q6T7C3: involved in, ISS
- TGFB3: involved in, ISS
- TGFB2: involved in, ISS

response to radiation (biological process, GO:0009314)
- TXN: involved in, ISS

response to reactive oxygen species (biological process, GO:0000302)
- HYAL1: involved in, ISS
- APOD: involved in, ISS
- HYAL2: involved in, ISS

response to retinoic acid (biological process, GO:0032526)
- G1SQF0: involved in, ISS

response to superoxide (biological process, GO:0000303)
- SOD1: involved in, ISS

response to temperature stimulus (biological process, GO:0009266)
- UCP1: involved in, ISS

response to thyroid hormone (biological process, GO:0097066)
- HPN: involved in, ISS

response to toxic substance (biological process, GO:0009636)
- LOC100348776: involved in, ISS
- BAX: involved in, ISS

response to tumor necrosis factor (biological process, GO:0034612)
- Q2TIL1: involved in, ISS
- Q2LDA4: involved in, ISS
- CHI3L1: involved in, ISS

response to type I interferon (biological process, GO:0034340)
- SHMT2: involved in, ISS

response to virus (biological process, GO:0009615)
- HYAL1: involved in, ISS in interaction with taxon 11746
- HYAL2: involved in, ISS in interaction with taxon 11746

response to wounding (biological process, GO:0009611)
- TGFB2: involved in, ISS
- PDGFA: involved in, ISS

response to xenobiotic stimulus (biological process, GO:0009410)
- PTPRM: involved in, ISS
- AHR: involved in, ISS

retina homeostasis (biological process, GO:0001895)
- SOD1: involved in, ISS

retina layer formation (biological process, GO:0010842)
- PTPRM: involved in, ISS
- Q6PVU4: involved in, ISS

retinal ganglion cell axon guidance (biological process, GO:0031290)
- ALCAM: involved in, ISS
- PTPRM: involved in, ISS

retinoic acid receptor signaling pathway (biological process, GO:0048384)
- PPARG: involved in, ISS

retinoid metabolic process (biological process, GO:0001523)
- AKR1B1: involved in, ISS
- ALDH1A1: involved in, ISS

retinol metabolic process (biological process, GO:0042572)
- CYP1A1: involved in, ISS
- CYP1A2: involved in, ISS

retrograde transport, endosome to Golgi (biological process, GO:0042147)
- ARL1: involved in, ISS

retrograde vesicle-mediated transport, Golgi to endoplasmic reticulum (biological process, GO:0006890)
- TMED10: involved in, IMP PMID:9813083

ruffle assembly (biological process, GO:0097178)
- AIF1: involved in, ISS

salivary gland morphogenesis (biological process, GO:0007435)
- Q6T7C3: involved in, ISS
- TGFB3: involved in, ISS
- TGFB2: involved in, ISS

sarcomere organization (biological process, GO:0045214)
- CAPN3: involved in, ISS
- ACTN1: involved in, ISS (occurs in skeletal muscle myoblast)
- CASQ1: involved in, ISS

sarcoplasmic reticulum calcium ion transport (biological process, GO:0070296)
- SLN: involved in, ISS

secondary heart field specification (biological process, GO:0003139)
- BMP4: involved in, ISS

secondary palate development (biological process, GO:0062009)
- Wnt-11: involved in, ISS

secretion by cell (biological process, GO:0032940)
- TYRO3: involved in, ISS

selenocysteine incorporation (biological process, GO:0001514)
- SARS1: involved in, ISS

self proteolysis (biological process, GO:0097264)
- CAPN1: involved in, ISS
- CAPN3: involved in, ISS

semaphorin-plexin signaling pathway (biological process, GO:0071526)
- MET: involved in, ISS

sensory perception of pain (biological process, GO:0019233)
- CCL2: involved in, ISS
- MME: involved in, ISS
- KCNA2: involved in, ISS
- SCN9A: involved in, ISS

sensory perception of sound (biological process, GO:0007605)
- SOD1: involved in, ISS

serotonin biosynthetic process (biological process, GO:0042427)
- TPH1: involved in, ISS

seryl-tRNA aminoacylation (biological process, GO:0006434)
- SARS1: involved in, ISS

signal transduction (biological process, GO:0007165)
- PTPRM: involved in, ISS
- TGFB2: involved in, ISS
- Wnt-11: involved in, ISS

signaling (biological process, GO:0023052)
- LOC100348776: involved in, ISS
- Q6T7C3: involved in, ISS
- ANG: involved in, ISS
- TGFB2: involved in, ISS

single fertilization (biological process, GO:0007338)
- ACR: involved in, ISS

skeletal muscle fiber development (biological process, GO:0048741)
- ACTA1: involved in, ISS
- ACTN1: involved in, ISS (occurs in skeletal muscle myoblast)
- RYR1: involved in, ISS
- CAV2: involved in, ISS

skeletal muscle hypertrophy (biological process, GO:0014734)
- MYOC: involved in, ISS

skeletal muscle myosin thick filament assembly (biological process, GO:0030241)
- MYH11: involved in, IDA PMID:11781338

skeletal muscle satellite cell migration (biological process, GO:1902766)
- RHOA (Ras homolog family member A): involved in, ISS

skeletal muscle thin filament assembly (biological process, GO:0030240)
- ACTA1: involved in, ISS

skeletal muscle tissue development (biological process, GO:0007519)
- MYL11 (Myosin regulatory light chain 11): involved in, ISS

skin development (biological process, GO:0043588)
- RYR1: involved in, ISS

slit diaphragm assembly (biological process, GO:0036060)
- PTPRO: involved in, ISS
- Q28613: involved in, ISS

smooth muscle contraction (biological process, GO:0006939)
- MYH11: involved in, IDA PMID:11781338

sodium ion export across plasma membrane (biological process, GO:0036376)
- SLC9A1: involved in, ISS

sodium ion homeostasis (biological process, GO:0055078)
- SCNN1A: involved in, ISS
- SCNN1G: involved in, ISS
- SCNN1B: involved in, ISS

sodium ion import across plasma membrane (biological process, GO:0098719)
- SLC9A3: involved in, ISS
- SLC9A2: involved in, IDA PMID:9612213

sodium ion transmembrane transport (biological process, GO:0035725)
- SLC4A9: involved in, ISS
- HCN4: involved in, IDA PMID:10212270
- SLC9A2: involved in, IDA PMID:9612213; involved in, IDA PMID:7685025
- KCNK1: involved in, ISS
- SCNN1A: involved in, ISS
- SCNN1G: involved in, ISS
- SCNN1B: involved in, ISS

sodium ion transport (biological process, GO:0006814)
- SLC4A4: involved in, ISS
- CNGA2: involved in, ISS

sodium-dependent phosphate transport (biological process, GO:0044341)
- SLC17A1: involved in, ISS

somatic stem cell division (biological process, GO:0048103)
- Q6T7C3: involved in, ISS

sperm capacitation (biological process, GO:0048240)
- CFTR: involved in, ISS

sperm mitochondrial sheath assembly (biological process, GO:0120317)
- VDAC3: involved in, ISS

spermatogenesis (biological process, GO:0007283)
- VDAC3: involved in, ISS
- SOD1: involved in, ISS
- ASZ1: involved in, ISS
- GJA1: involved in, ISS
- TYRO3: involved in, ISS

spermidine transport (biological process, GO:0015848)
- SLC22A1: involved in, ISS
- SLC22A2: involved in, ISS

sphingosine metabolic process (biological process, GO:0006670)
- NAAA: involved in, ISS

spinal cord association neuron differentiation (biological process, GO:0021527)
- Q6PVU4: involved in, ISS

spliceosomal complex disassembly (biological process, GO:0000390)
- TFIP11: involved in, ISS

spliceosomal snRNP assembly (biological process, GO:0000387)
- CLNS1A: involved in, ISS

sprouting angiogenesis (biological process, GO:0002040)
- RAMP2: involved in, ISS

steroid metabolic process (biological process, GO:0008202)
- DHRS4: involved in, IDA PMID:19056333; involved in, IDA PMID:12604222

sterol transport (biological process, GO:0015918)
- OSBP: involved in, ISS

substance P catabolic process (biological process, GO:0010814)
- ACE: involved in, ISS
- MME: involved in, ISS

substrate adhesion-dependent cell spreading (biological process, GO:0034446)
- TYRO3: involved in, ISS

succinate transmembrane transport (biological process, GO:0071422)
- SLC13A2: involved in, IDA PMID:28731330

sulfation (biological process, GO:0051923)
- SULT1C2: involved in, IDA PMID:10481272

superoxide metabolic process (biological process, GO:0006801)
- SOD1: involved in, ISS

surfactant homeostasis (biological process, GO:0043129)
- G1SQF0: involved in, ISS

symbiont entry into host cell (biological process, GO:0046718)
- HYAL2: involved in, ISS

sympathetic neuron projection extension (biological process, GO:0097490)
- S100B: involved in, ISS

synapse pruning (biological process, GO:0098883)
- CX3CR1: involved in, ISS
- CASP3: involved in, ISS

tRNA transport (biological process, GO:0051031)
- YBX1: involved in, ISS

tail-anchored membrane protein insertion into ER membrane (biological process, GO:0071816)
- UBL4A: involved in, ISS

taurine biosynthetic process (biological process, GO:0042412)
- FMO1: involved in, ISS

telencephalon development (biological process, GO:0021537)
- BMP2: involved in, ISS

telomerase holoenzyme complex assembly (biological process, GO:1905323)
- PTGES3: involved in, IDA (causally upstream of telomere maintenance via telomerase) PMID:10197982

telomere maintenance via telomerase (biological process, GO:0007004)
- PTGES3: acts upstream of positive effect, IDA PMID:10197982

temperature homeostasis (biological process, GO:0001659)
- NOD2: involved in, ISS

tendon cell differentiation (biological process, GO:0035990)
- BMP4: involved in, ISS

tetrahydrofolate metabolic process (biological process, GO:0046653)
- SHMT2: involved in, ISS
- SHMT1: involved in, ISS
- MTHFS: involved in, ISS

thiamine metabolic process (biological process, GO:0006772)
- ACP3: involved in, ISS

thiamine transmembrane transport (biological process, GO:0071934)
- SLC22A1: involved in, ISS
- SLC22A2: involved in, ISS

thiamine transport (biological process, GO:0015888)
- SLC22A1: involved in, ISS

thyroid hormone catabolic process (biological process, GO:0042404)
- DIO1: involved in, IDA PMID:18466079

thyroid hormone generation (biological process, GO:0006590)
- CTSK: involved in, ISS

thyroid hormone receptor signaling pathway (biological process, GO:0002154)
- MED1: involved in, ISS

thyroid hormone transport (biological process, GO:0070327)
- SLC7A8: involved in, ISS

tissue homeostasis (biological process, GO:0001894)
- CD34: involved in, ISS

tissue regeneration (biological process, GO:0042246)
- APOD: involved in, ISS

toll-like receptor signaling pathway (biological process, GO:0002224)
- MAPKAPK2: involved in, ISS

toxin metabolic process (biological process, GO:0009404)
- ARL1: involved in, ISS

transcription by RNA polymerase II (biological process, GO:0006366)
- Q6PVU4: involved in, ISS

transducin-mediated opsin signaling pathway (biological process, GO:0141190)
- RHO: involved in, ISS

transepithelial ammonium transport (biological process, GO:0070634)
- SLC12A1: involved in, IDA PMID:12657561

transepithelial water transport (biological process, GO:0035377)
- CFTR: involved in, ISS

transforming growth factor beta receptor signaling pathway (biological process, GO:0007179)
- Q6T7C3: involved in, ISS
- TGFBR1: involved in, ISS
- TGFB3: involved in, ISS
- TGFB2: involved in, ISS

translational elongation (biological process, GO:0006414)
- EIF5A: involved in, ISS
- EEF1A2: involved in, IDA PMID:25326326; involved in, IDA PMID:9518480; involved in, NAS PMID:25326326
- EEF2: involved in, IDA PMID:29453282; involved in, IDA PMID:30517857
- EEF1A1: involved in, NAS PMID:25326326
- Translation elongation factor 1, EEF1A2 variant complex: involved in, NAS PMID:25326326
- Translation elongation factor 1, EEF1A1 variant complex: involved in, NAS PMID:25326326
